# PMC5484492 F5

Organism: Homo sapiens
Source: Enrichr library PFOCR Pathways 2023
Set type: genes read from a pathway figure of a published paper
Resource: https://pfocr.wikipathways.org/

Genes (19):
PBX1 HRAS LAMB1 STAT3 FOXO1 MS4A2 SYK MYC FOXA1 PARVA FLT4 RET PTPN1 RS1 LIMS1 INSR FCER1A CUX1 RICTOR

Study: PMC5484492
